Oxidative phosphorylation
Mus musculus, miEAA, KEGG mature

microRNAs (64):
mmu-let-7b-5p mmu-miR-101a-3p mmu-miR-101c mmu-miR-103-3p mmu-miR-107-3p mmu-miR-1187 mmu-miR-1192 mmu-miR-1198-5p mmu-miR-124-3p mmu-miR-129-5p mmu-miR-139-5p mmu-miR-150-5p mmu-miR-15a-5p mmu-miR-181a-5p mmu-miR-181b-5p mmu-miR-1906 mmu-miR-1949 mmu-miR-199a-3p mmu-miR-19b-3p mmu-miR-204-5p mmu-miR-211-5p mmu-miR-26a-5p mmu-miR-26b-5p mmu-miR-27a-3p mmu-miR-297a-5p
mmu-miR-297b-5p mmu-miR-297c-5p mmu-miR-301b-3p mmu-miR-30e-5p mmu-miR-3110-5p mmu-miR-324-3p mmu-miR-329-3p mmu-miR-340-5p mmu-miR-345-5p mmu-miR-34b-5p mmu-miR-362-3p mmu-miR-362-5p mmu-miR-423-3p mmu-miR-425-5p mmu-miR-466a-5p mmu-miR-466d-5p mmu-miR-466e-5p mmu-miR-466f-3p mmu-miR-466i-5p mmu-miR-466k mmu-miR-466l-5p mmu-miR-466p-5p mmu-miR-466q mmu-miR-467f mmu-miR-489-3p
mmu-miR-495-3p mmu-miR-511-3p mmu-miR-5125 mmu-miR-5127 mmu-miR-541-5p mmu-miR-667-3p mmu-miR-669c-3p mmu-miR-669f-3p mmu-miR-673-5p mmu-miR-697 mmu-miR-7b-5p mmu-miR-878-3p mmu-miR-9-5p mmu-miR-935
